Set: TFCP2L1 human tf ARCHS4 coexpression
Species: Homo sapiens
Database: Enrichr library ARCHS4 TFs Coexp
Set type: genes whose expression correlates most with the named gene across public RNA-seq samples
Resource: http://amp.pharm.mssm.edu/archs4

Genes (299):
FKBP5, KLF5, EPS8L3, CAPN9, CNNM4, ALS2CL, JUP, EPB41L4B, PERP, MAPK13, SLC22A6, ARHGEF5, CDC50B, LRP2, ARHGEF35, LLNLF-173C4.1, SPINT1, ATP1A1, FLNB, WNK1, CLDN3, BAIAP2L1, LAD1, SFT2D2, ATP6V0A4,
ZG16, MAST2, MUC5B, NEURL1B, NAV2, HORMAD1, SLC26A3, B3GNT3, CKMT1A, PKHD1, ATP8B1, KIAA1217, NPNT, TRPM4, RGL3, KRT20, ATP10B, CDH17, AHCYL2, MICAL3, HHLA2, RP11-274B21.12, RP11-172C16.4, GPA33, MROH1,
CLMN, FUT3, DAG1, UNC13B, PKP3, FXYD3, GPR15LG, CRYBG1, TMPRSS2, NHSL3, AOC1, KCNK5, CA2, VSIG2, FCGBP, TG, B4GALNT2, SLC4A4, KRT19, CLDN4, RIPK4, SCNN1B, CES3, ST14, SCNN1A,
LLGL2, CAPN5, IYD, VPS13D, TCF20, ELMO3, RALGAPA2, TSPAN1, TMEM245, ARFGEF1, S100A14, MUC12, TMEM72, CUBN, MS4A12, ESRP2, PTPN3, SH3D19, CLIC5, CEACAM1, ELF3, CDX1, PRR15, MUC2, ARHGEF16,
INAVA, CYS1, SLC12A3, TMEM238L, MYO1D, SACK1F, C1orf116, ATP1B1, EPS8L2, ATP13A4, CDC42BPG, GPRASP3P1, SACK1E, MYO5B, CDHR1, CDH1, TMC4, WNK2, CLCNKB, PTPRF, MYO15B, MST1R, SLC34A1, CGN, WDR72,
CTD-2182N23.1, DAB2IP, TINAG, SYNE2, ABCA13, CD9, ITPR3, FAT1, DSG2, ARHGEF12, TMEM54, DOCK1, PAX2, CLCA4, OTOP2, TRIM29, EPPK1, AFAP1L2, NUMA1, CWH43, TJP3, ST6GALNAC1, EHF, SZT2, HRCT1,
NPHS2, AFDN, DUOX1, ZZEF1, SCNN1G, PIGR, MYH14, HUWE1, FERMT1, PLXNB1, ARHGEF28, AP1M2, IRF6, PLEKHA6, ESRP1, NHERF4, ITGA9, DOCK9, FHIP1A, SELENBP1, RNF152, CA12, NECTIN4, SLA, PKP2,
FAM3D, SDC1, KCNJ16, FABP1, CTNNB1, B3GALT5, CEACAM5, SERPINB5, ATP2C2, SIPA1L3, COL4A4, SPG7, GALNT3, NR3C2, CMTM4, ACTN4, CRB3, PLA2R1, LGALS4, ARFGEF2, ERN2, DSP, CTNND1, AC018442.1, UMOD,
TPO, PRR15L, PATJ, NXPE4, MFSD6, TACSTD2, ENOSF1, SLC22A8, SLC44A4, SLC26A4, SLC9A2, PKHD1L1, CDH16, NOX1, KRT8P45, CEACAM7, TSPAN8, A4GALT, NET1, B4GALNT3, EPCAM, PARM1, F11R, PYGB, GRHL2,
ARHGEF34P, GAL3ST2, GPBP1L1, RAPGEFL1, CASZ1, TMT1A, CBLC, PLA2G4F, CGNL1, TSHR, TANC1, SLC12A1, ERMP1, MPZL2, SLC9A3, FOXE1, PAX8, SLK, GGT6, PCK1, CLDN7, MUC4, TNS4, MTMR11, AQP8,
KIF13B, RAB25, MUC16, SFN, PTPRU, CAPN2, LSR, WASL, SHROOM3, PTPRK, SLC26A2, DHRS9, SACK1H, CLDN8, DSC2, ISX, KCNJ1, COL4A3, LYPD8, ATP6V1B1, SDCBP2, CLDN23, SLC4A9, CDX2, HSD11B2,
LLNLF-176F2.1, KIAA1671, FARP1, IL17RE, SLC22A12, NXPE1, NPHS1, RBM47, CA7, KRT5, KMT2D, INPP5J, MLXIP, PLEKHG6, PLEKHH1, SLC13A3, PRSS8, AQP2, PLEKHA7, FOXI1, ZBTB7C, PCDH1, TMEM63A, CA4
